Organism: Homo sapiens
Source: DSigDB
Evidence: PubChem bioassay activity

Targets (1):
- AHR (aryl hydrocarbon receptor): AhR Potency (uM) 15.5454 uM; Potency 23.7101 uM

Compound: galanthamine
